POF1B
Homo sapiens, Enrichr library BioPlex 2017

Set type: proteins that physically interact with the named protein or belong to its complex
Resource: http://bioplex.hms.harvard.edu/

Genes (29):
ACAD9, ACD, CA8, CCDC51, CCNYL1, CDK15, CFAP298, DDX19B, EIF1AX, FCF1, FTH1, GMCL1, GPATCH2L, GPR18, HRC, KIR3DS1, NPPA, PDE4DIP, PGK2, PHAF1, PI4KA, PLK2, RAB9B, STK16, TBC1D22B,
TPM2, ZCCHC17, ZDHHC23, ZSCAN20
